GO term: molybdenum ion binding
Species: Rattus norvegicus
Database: Gene Ontology annotations
Description: Binding to a molybdenum ion (Mo).
Identifier: GO:0030151
Synonyms: Mo ion binding; molybdenum binding
Parent terms: is a transition metal ion binding
Aspect: molecular function
Evidence codes: IBA biological aspect of ancestor; IEA electronic annotation; ISO sequence orthology

Genes annotated directly (4):
- Mocos (molybdenum cofactor sulfurase): enables, IEA
- Mtarc1 (mitochondrial amidoxime reducing component 1): enables, IEA; ISO
- Mtarc2 (mitochondrial amidoxime reducing component 2): enables, IEA; IBA; ISO
- Suox (sulfite oxidase): enables, IEA
